decreased lung compliance
Mus musculus, Mouse Genome Informatics, Mammalian Phenotype annotations of single-gene genotypes

reduced ability of the lung to distend in response to pressure without disruption, usually expressed as the unit volume of change in the lung per unit of pressure

Identifier: MP:0010896
Synonyms: decreased pulmonary compliance; reduced lung compliance
Parent terms: is a abnormal lung compliance

Genes whose perturbation gives this phenotype (12):
- Cby1 (chibby family member 1, beta catenin antagonist): Cby1<tm1Ktkm>/Cby1<tm1Ktkm> PMID:21049041
- Sftpb (surfactant associated protein B): Sftpb<tm1Jaw>/Sftpb<+> PMID:10502556
- Abcg8 (ATP binding cassette subfamily G member 8): Abcg8<tm1b(KOMP)Wtsi>/Abcg8<tm1b(KOMP)Wtsi>
- Ada (adenosine deaminase): Ada<tm1Mw>/Ada<tm1Mw> PMID:23855769
- Cav1 (caveolin 1, caveolae protein): Cav1<tm1Mls>/Cav1<tm1Mls> PMID:18849439
- Adamts7 (ADAM metallopeptidase with thrombospondin type 1 motif 7): Adamts7<tm1a(KOMP)Wtsi>/Adamts7<tm1a(KOMP)Wtsi> PMID:25712208
- Zim1 (zinc finger, imprinted 1): Zim1<em1(IMPC)Ccpcz>/Zim1<em1(IMPC)Ccpcz>
- Ednra (endothelin receptor type A): Ednra<m1Mhda>/Ednra<m1Mhda> PMID:27671791
- Tpsg1 (tryptase gamma 1): Tpsg1<tm1.2Rls>/Tpsg1<tm1.2Rls> PMID:24821729
- Zscan10 (zinc finger and SCAN domain containing 10): Zscan10<Gt(285B6)1.1Cmhd>/Zscan10<Gt(285B6)1.1Cmhd> PMID:25111779
- Clock (clock circadian regulator): Clock<em1(IMPC)Ccpcz>/Clock<em1(IMPC)Ccpcz>
- Aqp5 (aquaporin 5): Aqp5<tm1Amn>/Aqp5<tm1Amn> PMID:11707570
